Cell type: Tumor-infiltrating CD8+ T cell, Skin, Melanoma
Species: Homo sapiens
Database: CellMarker 2.0
Papers: Enhanced Phenotype Definition for Precision Isolation of Precursor Exhausted Tumor-Infiltrating CD8 T Cells. Frontiers in immunology 2020 (PMID 32174925)
Tissue: Skin
Condition: Melanoma

Marker genes (3):
- ENTPD1 (ectonucleoside triphosphate diphosphohydrolase 1): reported as CD39; experiment (PMID 32174925)
- HAVCR2 (hepatitis A virus cellular receptor 2): experiment (PMID 32174925)
- PDCD1 (programmed cell death 1): reported as PD-1; experiment (PMID 32174925)
